Relations of Homo sapiens KHSRP in curated interaction databases, through Pathway Commons

KHSRP interacts with A1CF (BioGRID) [PMID 10781591]; AAR2 (BioGRID) [PMID 28515276]; AATF (BioGRID) [PMID 31363146]; ACTC1 (BioGRID) [PMID 30890647]; ADARB1 (BioGRID) [PMID 32433965]; AHCY (IntAct) [PMID 28877994]; AIMP2 (BioGRID) [PMID 35546148]; AKT1 (IntAct/DIP) [PMID 19198587]; ALDH16A1 (BioGRID) [PMID 22863883]; ANG (IntAct) [PMID 28777577]; APBB1 (BioGRID) [PMID 16055720]; AR (BioGRID) [PMID 35785414]; ARF6 (IntAct) [PMID 17353931]; ARHGAP24 (BioGRID) [PMID 36168627]; ASF1B (BioGRID) [PMID 22939629]; ASH2L (DIP/BioGRID) [PMID 23995757, 31076518]; ASXL1 (BioGRID) [PMID 36180891]; ASXL2 (BioGRID) [PMID 36180891]; AURKA (BioGRID) [PMID 36736316]; BACE1 (BIND) [PMID 15606899]; BAG1 (BioGRID) [PMID 34428256]; BAG5 (BioGRID) [PMID 32850835]; BAP1 (BioGRID) [PMID 35446349]; BCAR3 (IntAct) [PMID 17353931]; BCAS3 (BioGRID) [PMID 34240781].
KHSRP interacts with BCAS4 (BioGRID) [PMID 34240781]; BIRC3 (BioGRID) [PMID 30948266]; BMI1 (IntAct/BioGRID) [PMID 34316702]; BRCA1 (IntAct/BioGRID) [PMID 26831064, 29656893, 34591612]; BRD4 (BioGRID) [PMID 31239290, 32416067, 35987950]; BTF3 (BioGRID) [PMID 33644029]; CAND1 (IntAct/BioGRID) [PMID 21145461]; CAPZB (BioGRID) [PMID 35271311]; CCDC8 (BioGRID) [PMID 24711643]; CCNF (BioGRID) [PMID 36114006]; CD274 (BioGRID) [PMID 36376293]; CD81 (BioGRID) [PMID 23463506]; CDCA5 (BioGRID) [PMID 31010829]; CDK2 (BioGRID) [PMID 21319273]; CDK7 (BioGRID) [PMID 36042349]; CDK9 (BioGRID) [PMID 26209609]; CELF1 (BioGRID) [PMID 29395067]; CFTR (IntAct/BioGRID) [PMID 26618866, 36012204]; CHCHD2 (BioGRID) [PMID 26344197]; CHMP4B (BioGRID) [PMID 31586073]; CHMP4C (BioGRID) [PMID 31586073]; CIRBP (BioGRID) [PMID 22939629]; CIT (BioGRID) [PMID 31586073]; COPS5 (IntAct/BioGRID) [PMID 21145461]; CPLX1 (BioGRID) [PMID 22939629].
KHSRP interacts with CPSF6 (BioGRID) [PMID 26344197]; CPSF7 (BioGRID) [PMID 26344197]; CRY2 (BioGRID) [PMID 25756610]; CTTN (IntAct) [PMID 28877994]; CUL1 (IntAct/BioGRID) [PMID 21145461]; CUL2 (IntAct/BioGRID) [PMID 21145461]; CUL3 (IntAct/BioGRID) [PMID 21145461, 27899653, 35563538]; CUL4B (IntAct/BioGRID) [PMID 21145461, 28225217]; CUL5 (IntAct/BioGRID) [PMID 21145461]; CUL7 (BioGRID) [PMID 24711643]; CYLD (BioGRID) [PMID 31067453]; DAZL (BioGRID) [PMID 29395067]; DDRGK1 (BioGRID) [PMID 32807901]; DGCR8 (IntAct/DIP/BioGRID) [PMID 19458619, 29020972]; DICER1 (IntAct/DIP) [PMID 19458619, 21858095]; DPY30 (DIP) [PMID 23995757]; DROSHA (IntAct/DIP/BioGRID) [PMID 19458619, 29020972]; DTX2 (BioGRID) [PMID 35198878]; DUSP14 (IntAct/BioGRID) [PMID 28330616, 28675297]; DZIP3 (BioGRID) [PMID 32460013]; E2F1 (BIND) [PMID 12808131]; ECT2 (BioGRID) [PMID 31586073]; EED (BioGRID) [PMID 24457600]; EEF1D (BioGRID) [PMID 33029523]; EFTUD2 (BioGRID) [PMID 28515276].
KHSRP interacts with EIF4B (BioGRID) [PMID 26344197]; ELAVL1 (BioGRID) [PMID 19322201, 29395067]; ENG (IntAct/BioGRID) [PMID 31540324]; EP300 (BioGRID) [PMID 33742100]; ESR1 (BioGRID) [PMID 23403292]; ESR2 (BioGRID) [PMID 29509190]; ETFA (BioGRID) [PMID 35831314]; EXOSC2 (BIND/IntAct/BioGRID) [PMID 11719186, 15175153]; EXOSC3 (BIND) [PMID 15175153]; EZH2 (BioGRID) [PMID 36517590]; FAF1 (BioGRID) [PMID 28443643]; FANCD2 (BioGRID) [PMID 31180492]; FBXW2 (BioGRID) [PMID 33101872]; FN1 (BioGRID) [PMID 19738201]; FNDC3A (BioGRID) [PMID 32963011]; FOS (BIND/IntAct/BioGRID) [PMID 15175153, 25609649]; FOXC1 (BioGRID) [PMID 34551306]; FOXF1 (IntAct/BioGRID) [PMID 25609649]; FOXO1 (BioGRID) [PMID 36964488]; FUBP3 (BioGRID) [PMID 26344197, 29395067]; FZR1 (BioGRID) [PMID 33306668]; GABARAP (IntAct) [PMID 20562859]; GABARAPL1 (IntAct) [PMID 20562859]; GABARAPL2 (IntAct) [PMID 17353931, 20562859]; GABRA1 (BioGRID) [PMID 36030824].
KHSRP interacts with GADD45A (IntAct/BioGRID) [PMID 21900206]; GARS1 (BioGRID) [PMID 22863883]; GFPT1 (BioGRID) [PMID 22863883]; GLDC (BioGRID) [PMID 34244482]; GRB2 (IntAct) [PMID 17474147]; GRN (IntAct) [PMID 26370502]; GSK3B (IntAct/BioGRID) [PMID 21900206]; HAGH (BioGRID) [PMID 35831314]; HAPSTR1 (BioGRID) [PMID 35776542]; HCFC1 (DIP) [PMID 23995757]; HDAC2 (BioGRID) [PMID 30737378]; HDLBP (BioGRID) [PMID 36244648]; HEXIM1 (BioGRID) [PMID 29845934]; HMOX2 (IntAct/BioGRID) [PMID 30021884]; HNRNPA1 (BioGRID) [PMID 11003644, 17643375, 25324306, 34079125]; HNRNPD (BioGRID) [PMID 22863883]; HNRNPF (IntAct/DIP) [PMID 17437629, 23995757]; HNRNPH1 (BioGRID) [PMID 11003644, 17643375, 35831314]; HROB (BioGRID) [PMID 32528060]; HSPA1A (BioGRID) [PMID 32687490]; HSPA1B (BioGRID) [PMID 32687490]; HSPA7 (BioGRID) [PMID 32687490]; HSPA8 (BioGRID) [PMID 32687490]; HTRA2 (BioGRID) [PMID 26344197]; HUWE1 (BioGRID) [PMID 25147182].
KHSRP interacts with IDH2 (BioGRID) [PMID 35831314]; IKZF1 (BioGRID) [PMID 35583604]; IKZF3 (BioGRID) [PMID 35583604]; IL2 (BIND) [PMID 15175153]; ITGA4 (BioGRID) [PMID 22623428]; JUN (BIND/IntAct/BioGRID) [PMID 15175153, 25609649]; KAT6A (BioGRID) [PMID 36180891]; KCTD9 (BioGRID) [PMID 36055981]; KIF14 (BioGRID) [PMID 31586073]; KIF20A (BioGRID) [PMID 31586073]; KIF23 (BioGRID) [PMID 31586073]; KLHL12 (BioGRID) [PMID 27899653]; KMT2B (IntAct/DIP) [PMID 23995757]; KRT17 (BioGRID) [PMID 29859926]; KYNU (BioGRID) [PMID 26344197]; LGALS9 (BioGRID) [PMID 31995728]; LGR4 (BioGRID) [PMID 24639526]; LIN28A (IntAct) [PMID 34816099]; LRRK2 (IntAct) [PMID 24725412, 31046837]; MAEL (BioGRID) [PMID 24189637]; MAP1B (DIP) [PMID 23995757]; MAP1LC3A (IntAct) [PMID 20562859]; MAPK3 (IntAct/BioGRID) [PMID 32707033]; MAPT (IntAct) [PMID 26269332, 35063084]; MAU2 (BioGRID) [PMID 31010829].
KHSRP interacts with MAX (BIND) [PMID 12808131]; MBD5 (BioGRID) [PMID 36180891]; MBD6 (BioGRID) [PMID 36180891]; MCM2 (BioGRID) [PMID 25963833]; MDC1 (IntAct/BioGRID) [PMID 29656893]; MEN1 (DIP) [PMID 23995757]; METTL3 (IntAct/BioGRID) [PMID 29507755]; MIRLET7A1 (BioGRID) [PMID 29020972]; MIRLET7A3 (BioGRID) [PMID 29020972]; MKI67 (IntAct/BioGRID) [PMID 26949251]; MKNK2 (IntAct/BioGRID) [PMID 26496610]; MPG (BioGRID) [PMID 23537643]; MYC (BIND/BioGRID) [PMID 12808131, 29467282, 35013218, 36424410]; MYCN (BioGRID) [PMID 35013218]; MYLK4 (IntAct/BioGRID) [PMID 32707033]; NAA40 (BioGRID) [PMID 33916271]; NANOG (BioGRID) [PMID 26687479]; NAP1L4 (BioGRID) [PMID 22863883]; NAPA (IntAct) [PMID 28877994]; NAPG (IntAct) [PMID 28877994]; NCBP1 (IntAct) [PMID 32960270]; NCBP2 (IntAct) [PMID 32960270]; NCBP3 (IntAct) [PMID 32960270]; NEDD8 (IntAct/BioGRID) [PMID 21145461]; NEK4 (IntAct/BioGRID) [PMID 25798074].
KHSRP interacts with NEK7 (IntAct/BioGRID) [PMID 32707033]; NFX1 (BioGRID) [PMID 31059266]; NINL (BioGRID) [PMID 26485645]; NIPBL (BioGRID) [PMID 31010829]; NR2C2 (BioGRID) [PMID 30463901]; NR4A1 (BioGRID) [PMID 33087562]; NTRK1 (BioGRID) [PMID 25921289]; NUP50 (BioGRID) [PMID 26344197]; OBSL1 (BioGRID) [PMID 24711643]; OTUB1 (IntAct) [PMID 26752685]; PAGE4 (BioGRID) [PMID 32698014]; PARN (BioGRID) [PMID 15175153]; PCDH7 (BioGRID) [PMID 36762613]; PCMT1 (BioGRID) [PMID 35831314]; PGAM5 (BioGRID) [PMID 31536960]; PHB1 (BioGRID) [PMID 27025967]; PHGDH (IntAct) [PMID 28877994]; PHOSPHO1 (IntAct/BioGRID) [PMID 28330616]; PIH1D1 (BioGRID) [PMID 28515276]; PIK3R1 (BioGRID) [PMID 26839216]; PINK1 (BioGRID) [PMID 31300519]; PLEKHA4 (BioGRID) [PMID 31091453]; PLEKHA7 (IntAct) [PMID 28877994]; PPARG (BioGRID) [PMID 30699358]; PPIA (BioGRID) [PMID 35831314].
KHSRP interacts with PRAMEF2 (BioGRID) [PMID 34593639]; PRC1 (BioGRID) [PMID 31586073]; PRDX2 (BioGRID) [PMID 26344197]; PRDX5 (BioGRID) [PMID 26344197]; PRKCZ (IntAct/BioGRID) [PMID 32707033]; PRKN (BioGRID) [PMID 35256949, 35987950]; PRMT1 (BioGRID) [PMID 34728620]; PRNP (IntAct/BioGRID) [PMID 29791485]; PSIP1 (DIP) [PMID 23995757]; PSMA3 (BioGRID) [PMID 22079093]; PTBP1 (BioGRID) [PMID 35831314]; PTBP2 (BioGRID) [PMID 11003644]; PTMA (IntAct) [PMID 17437629]; PUF60 (IntAct/BioGRID) [PMID 17353931]; QRICH2 (DIP) [PMID 23995757]; RAD18 (BioGRID) [PMID 31076518]; RAD54L2 (BioGRID) [PMID 26344197]; RAE1 (BioGRID) [PMID 15851029]; RAF1 (BioGRID) [PMID 36244648]; RBBP5 (DIP) [PMID 23995757]; RBM39 (BioGRID) [PMID 28302793]; RBM45 (IntAct/BioGRID) [PMID 26979993]; RECQL4 (BioGRID) [PMID 29229926]; RIN3 (BioGRID) [PMID 32552912]; RIPK4 (IntAct/BioGRID) [PMID 32707033].
KHSRP interacts with RNF113A (BioGRID) [PMID 35819319]; RNF2 (BioGRID) [PMID 24457600]; RPN1 (IntAct) [PMID 28877994]; RPRD1B (IntAct) [PMID 28877994]; RPSA (IntAct) [PMID 28877994]; RRBP1 (IntAct) [PMID 28877994]; RRP1B (IntAct) [PMID 20926688]; RSPRY1 (IntAct) [PMID 28877994]; RUNX1 (BioGRID) [PMID 28533407]; SAFB (IntAct) [PMID 28877994]; SCARNA22 (BioGRID) [PMID 22751105]; SDC4 (IntAct) [PMID 28877994]; SEC13 (IntAct) [PMID 28877994]; SEC23A (IntAct) [PMID 28877994]; SEC23B (IntAct) [PMID 28877994]; SEC24C (IntAct) [PMID 28877994]; SEH1L (IntAct) [PMID 28877994]; SEMA7A (IntAct) [PMID 28877994]; SEPHS1 (IntAct) [PMID 28877994]; SEPTIN2 (IntAct) [PMID 28877994]; SEPTIN7 (IntAct) [PMID 28877994]; SERPINH1 (IntAct) [PMID 28877994]; SET (IntAct) [PMID 28877994]; SETD1A (IntAct) [PMID 28877994]; SF1 (IntAct) [PMID 28877994].
KHSRP interacts with SFPQ (IntAct) [PMID 28877994]; SGF29 (IntAct) [PMID 28877994]; SGTA (IntAct) [PMID 28877994]; SH3GL1 (IntAct) [PMID 28877994]; SH3KBP1 (IntAct) [PMID 28877994]; SHKBP1 (IntAct) [PMID 28877994]; SIN3A (BioGRID) [PMID 26344197]; SIPA1L3 (IntAct) [PMID 28877994]; SIRT7 (BioGRID) [PMID 22586326]; SLBP (IntAct) [PMID 28877994]; SLC15A3 (IntAct/BioGRID) [PMID 30833792]; SLC25A21-AS1 (BioGRID) [PMID 36717926]; SMARCA2 (BioGRID) [PMID 26344197]; SMARCC1 (BioGRID) [PMID 26344197]; SMARCC2 (BioGRID) [PMID 26344197]; SMN1 (IntAct) [PMID 28877994]; SMN2 (IntAct) [PMID 28877994]; SMTN (IntAct) [PMID 28877994]; SNIP1 (BioGRID) [PMID 30404004]; SNRNP40 (BioGRID) [PMID 37689310]; SNRNP70 (IntAct) [PMID 28877994]; SNW1 (IntAct) [PMID 28877994]; SNX9 (IntAct) [PMID 28877994]; SORBS1 (IntAct) [PMID 28877994]; SORBS2 (IntAct) [PMID 28877994].
KHSRP interacts with SPINT1 (IntAct) [PMID 28877994]; SPTAN1 (IntAct) [PMID 28877994]; SPTBN1 (IntAct) [PMID 28877994]; SQSTM1 (IntAct) [PMID 28877994]; SRC (IntAct) [PMID 28877994]; SRRM2 (IntAct) [PMID 28877994]; SRRT (IntAct) [PMID 28877994]; SSR1 (IntAct) [PMID 28877994]; STAU1 (BioGRID) [PMID 23125841, 30948266, 36232890]; STK3 (IntAct/BioGRID) [PMID 21900206]; STOML2 (IntAct) [PMID 28877994]; STON2 (IntAct) [PMID 28877994]; STRIP1 (BioGRID) [PMID 22939629]; SUZ12 (BioGRID) [PMID 24457600]; SYMPK (BioGRID) [PMID 26344197]; TARBP2 (IntAct/DIP) [PMID 19458619]; TARDBP (BioGRID) [PMID 20020773]; TENT5C (BioGRID) [PMID 32963011]; TFAP2C (IntAct) [PMID 24835590]; TFCP2 (BioGRID) [PMID 31501420]; TGFBR2 (BioGRID) [PMID 28443643]; TGOLN2 (BioGRID) [PMID 35696571]; TIPARP (BioGRID) [PMID 35439318]; TMEM41B (BioGRID) [PMID 30352685]; TNF (BIND) [PMID 15175153].
KHSRP interacts with TNIP2 (BioGRID) [PMID 27609421]; TP53 (BioGRID) [PMID 32807901]; TP53BP1 (IntAct/BioGRID) [PMID 29656893]; TRAF6 (IntAct) [PMID 17353931]; TRIM14 (BioGRID) [PMID 29053956]; TRIM31 (BioGRID) [PMID 34650049]; TRIM33 (BioGRID) [PMID 36261009]; TRIM67 (BioGRID) [PMID 36215168]; U2AF2 (BioGRID) [PMID 26641092]; UBC (BioGRID) [PMID 17550899]; UBE2I (BioGRID) [PMID 29020972]; UBE2M (BioGRID) [PMID 28581483]; UBL4A (BioGRID) [PMID 23246001]; UFL1 (BioGRID) [PMID 32807901]; UNC93B1 (IntAct/BioGRID) [PMID 30833792]; VCAM1 (IntAct/BioGRID) [PMID 19738201, 22623428]; VCP (BioGRID) [PMID 35562734]; VIRMA (BioGRID) [PMID 29507755]; WAPL (BioGRID) [PMID 31010829]; WDR5 (DIP/BioGRID) [PMID 23995757, 33022573]; WDR77 (DIP/BioGRID) [PMID 23995757, 28977470]; WWOX (BioGRID) [PMID 24550385]; WWP2 (BioGRID) [PMID 31048545]; XPO5 (IntAct/DIP) [PMID 19458619]; XRCC6 (BioGRID) [PMID 30585729].
KHSRP interacts with YAP1 (BioGRID) [PMID 31501420]; YBX1 (IntAct) [PMID 23986595]; YLPM1 (BioGRID) [PMID 27609421]; ZC3H18 (BioGRID) [PMID 29298432]; ZDHHC5 (IntAct) [PMID 31402609]; ZRANB1 (BioGRID) [PMID 35944360].
KHSRP is in a complex with HNRNPH1 (CORUM) [PMID 11003644]; PTBP1 (CORUM) [PMID 11003644]; PTBP2 (CORUM) [PMID 11003644].